Organism: Homo sapiens
Source: Harmonizome dataset Sanger Dependency Map Cancer Cell Line Proteomics
Set type: cell line
Association: gene-cell line associations by differential expression of genes across cell lines
Measurement: protein expression by mass spectrometry

Higher abundance (98):
AAMDC ACIN1 ACP2 ACYP1 AK2 AKR7A2 AMACR APOE ARSA BAX BKGD BLMH CACNA2D1 CALB2 CAMK2D CAMKK2 CBX5 CCS CES2 CHGA CHMP2A COL1A2 CPB1 CPE CST3
CSTF2T DNAJC8 ECHDC3 EWSR1 FIP1L1 FKBP3 FLYWCH2 GBA1 GCA GNS HDGF IGF2 IGF2BP3 IGFBP2 IGFBP5 IRF2BP1 ITFG1 KHDRBS1 KLC4 KPNA6 LOC101929615 LOC105375230 LYPLA2 LZIC MDP1
MVK MYL6B NAGA NAP1L5 NCK2 NCOA5 NEDD8 NEGR1 NFASC NFXL1 NID1 PAM PCSK2 PHC2 PPM1L PPT1 PRCC PRKAR2A PRPF31 PTBP2 PTER PURA RAP1GAP2 RING1 RNF40
RPRD1B SCARB2 SCG2 SCG3 SCRN1 SERPINF1 SFPQ SFXN2 SLIT1 SRP14 SRP9 TAF15 TBL1XR1 TMEM263 TPD52 TPP1 TPPP3 TSLIG3B TUBB2A TXLNA UBE2V1 WRNIP1 ZNF346

Lower abundance (99):
- OSBPL6 (oxysterol binding protein like 6)
- PLK1 (polo like kinase 1)
- UTP18 (UTP18 small subunit processome component)
- CD276 (CD276 molecule)
- SLC9A6 (solute carrier family 9 member A6)
- TUT1 (terminal uridylyl transferase 1, U6 snRNA-specific)
- USP37 (ubiquitin specific peptidase 37)
- AGTPBP1 (ATP/GTP binding carboxypeptidase 1)
- FAT4 (FAT atypical cadherin 4)
- SEC61A1 (SEC61 translocon subunit alpha 1)
- LOC100131158
- TMX2 (thioredoxin related transmembrane protein 2)
- TRIM56 (tripartite motif containing 56)
- OSBPL10 (oxysterol binding protein like 10)
- NOL6 (nucleolar protein 6)
- ZNF592 (zinc finger protein 592)
- NSDHL (NAD(P) dependent 3-beta-hydroxysteroid dehydrogenase NSDHL)
- ADAM9 (ADAM metallopeptidase domain 9)
- UXS1 (UDP-glucuronate decarboxylase 1)
- ATP2C1 (ATPase secretory pathway Ca2+ transporting 1)
- RAB34 (RAB34, member RAS oncogene family)
- IMP3 (IMP U3 small nucleolar ribonucleoprotein 3)
- TMED10 (transmembrane p24 trafficking protein 10)
- KBTBD11 (kelch repeat and BTB domain containing 11)
- CXorf38 (chromosome X open reading frame 38)
- LOC100131795
- EOGT (EGF domain specific O-linked N-acetylglucosamine transferase)
- CEBPZ (CCAAT enhancer binding protein zeta)
- DUS2 (dihydrouridine synthase 2)
- MRPS24 (mitochondrial ribosomal protein S24)
- EPCAM (epithelial cell adhesion molecule)
- FNDC3B (fibronectin type III domain containing 3B)
- TRIP6 (thyroid hormone receptor interactor 6)
- MCC (MCC regulator of Wnt signaling pathway)
- DDX18 (DEAD-box helicase 18)
- TTI1 (TELO2 interacting protein 1)
- SMTN (smoothelin)
- RSL1D1 (ribosomal L1 domain containing 1)
- TBXAS1 (thromboxane A synthase 1)
- UBE2L6 (ubiquitin conjugating enzyme E2 L6)
- NOL11 (nucleolar protein 11)
- TAF12 (TATA-box binding protein associated factor 12)
- ZNF296 (zinc finger protein 296)
- ERGIC3 (ERGIC and golgi 3)
- GRAMD1C (GRAM domain containing 1C)
- DNTTIP2 (deoxynucleotidyltransferase terminal interacting protein 2)
- AHNAK (AHNAK nucleoprotein)
- MTHFD1L (methylenetetrahydrofolate dehydrogenase (NADP+ dependent) 1 like)
- MAGEA1 (MAGE family member A1)
- GTF2E1 (general transcription factor IIE subunit 1)
- VIS1 (viral integration site 1)
- TYMS (thymidylate synthetase)
- GMNN (geminin DNA replication inhibitor)
- NUDT8 (nudix hydrolase 8)
- ASPH (aspartate beta-hydroxylase)
- GSTP1 (glutathione S-transferase pi 1)
- SERPINE1 (serpin family E member 1)
- HYCC1 (hyccin PI4KA lipid kinase complex subunit 1)
- BRIX1 (biogenesis of ribosomes BRX1)
- HSD17B4 (hydroxysteroid 17-beta dehydrogenase 4)
- MAL2 (mal, T cell differentiation protein 2)
- RRP36 (ribosomal RNA processing 36)
- MYOF (myoferlin)
- BID (BH3 interacting domain death agonist)
- AATF (apoptosis antagonizing transcription factor)
- NOC4L (nucleolar complex associated 4 homolog)
- DDX51 (DEAD-box helicase 51)
- HSP90AB3P (heat shock protein 90 alpha family class B member 3, pseudogene)
- USP36 (ubiquitin specific peptidase 36)
- MPZL1 (myelin protein zero like 1)
- DDX21 (DExD-box helicase 21)
- TXNIP (thioredoxin interacting protein)
- SDAD1 (SDA1 domain containing 1)
- ARHGEF40 (Rho guanine nucleotide exchange factor 40)
- WDR12 (WD repeat domain 12)
- PDCD2 (programmed cell death 2)
- RPS6KB1 (ribosomal protein S6 kinase B1)
- EPB41L3 (erythrocyte membrane protein band 4.1 like 3)
- WDR36 (WD repeat domain 36)
- ADAM17 (ADAM metallopeptidase domain 17)
- EPN3 (epsin 3)
- BMS1 (BMS1 ribosome biogenesis factor)
- ALDH18A1 (aldehyde dehydrogenase 18 family member A1)
- TRIM22 (tripartite motif containing 22)
- ANXA2 (annexin A2)
- GOLGA1 (golgin A1)
- FLNA (filamin A)
- BCL7B (BAF chromatin remodeling complex subunit BCL7B)
- NOP14 (NOP14 nucleolar protein)
- TAS2R13 (taste 2 receptor member 13)
- FBLIM1 (filamin binding LIM protein 1)
- SRMS (src-related kinase lacking C-terminal regulatory tyrosine and N-terminal myristylation sites)
- POLA2 (DNA polymerase alpha 2, accessory subunit)
- APLP2 (amyloid beta precursor like protein 2)
- DHRS3 (dehydrogenase/reductase 3)
- FASTKD4 (FASTK mitochondrial RNA regulator 4)
- MALT1 (MALT1 paracaspase)
- GRHPR (glyoxylate and hydroxypyruvate reductase)
- DHX33 (DEAH-box helicase 33)

Gene list: ECC12
cell line derived from Gastric Carcinoma Tumour (Cell Model Passports, SIDM00279)
Link: https://cellmodelpassports.sanger.ac.uk/passports/SIDM00279
